calcium/calmodulin dependent kinase signaling pathway
Homo sapiens, Rat Genome Database Pathway Ontology annotations

The multifunctional calcium/calmodulin-dependent serine/threonine kinases (CAMKs) play important regulatory roles in the cardiac, muscle, nervous and immune tissues. They are represented by CAMK2 whose Ca2+/CaM binding leads to autophosphorylation and activation and the CAMK cascades that depend on an upstream CAMK kinase (CAMKK) for phosphorylation of an 'activation loop' and subsequent activation. CAMK1 and CAMK4 are the two CAMK signaling cascades.

Identifier: PW:0000316
Parent terms: is a calcium/calmodulin dependent signaling pathway; is a serine/threonine-specific kinase mediated signaling pathway
Child terms with annotated genes: calcium/calmodulin dependent kinase 2 signaling pathway (28)
Evidence codes: ISO sequence orthology

Genes annotated directly (1):
- EDNRB (endothelin receptor type B): ISO PMID:15245872

Further genes annotated to more specific terms (28):
- PPM1E (protein phosphatase, Mg2+/Mn2+ dependent 1E)
- CACNB2 (calcium voltage-gated channel auxiliary subunit beta 2)
- CACNG2 (calcium voltage-gated channel auxiliary subunit gamma 2)
- CAMK2N2 (calcium/calmodulin dependent protein kinase II inhibitor 2)
- SCN5A (sodium voltage-gated channel alpha subunit 5)
- DLG1 (discs large MAGUK scaffold protein 1)
- LRRC7 (leucine rich repeat containing 7)
- PLN (phospholamban)
- CALM1 (calmodulin 1)
- PPM1F (protein phosphatase, Mg2+/Mn2+ dependent 1F)
- CAMK2N1 (calcium/calmodulin dependent protein kinase II inhibitor 1)
- CALM3 (calmodulin 3)
- HDAC4 (histone deacetylase 4)
- CAMK2G (calcium/calmodulin dependent protein kinase II gamma)
- CAMK2B (calcium/calmodulin dependent protein kinase II beta)
- PPP2CA (protein phosphatase 2 catalytic subunit alpha)
- CAMK2A (calcium/calmodulin dependent protein kinase II alpha)
- CALM2 (calmodulin 2)
- GRIN1 (glutamate ionotropic receptor NMDA type subunit 1)
- CAMK2D (calcium/calmodulin dependent protein kinase II delta)
- GRIN2B (glutamate ionotropic receptor NMDA type subunit 2B)
- SYNGAP1 (synaptic Ras GTPase activating protein 1)
- PPP1CC (protein phosphatase 1 catalytic subunit gamma)
- GRIA1 (glutamate ionotropic receptor AMPA type subunit 1)
- RYR2 (ryanodine receptor 2)
- CACNA1C (calcium voltage-gated channel subunit alpha1 C)
- HDAC5 (histone deacetylase 5)
- GRIN2A (glutamate ionotropic receptor NMDA type subunit 2A)
